Organism: Rattus norvegicus
Source: Rat Genome Database disease ontology annotations
Evidence codes: ISO sequence orthology

Genes annotated directly (1):
- Kera (keratocan): ISO from CTD; ISO from OMIM; ISO from ClinVar PMID:10802664

Disease: Cornea Plana 2
Identifier: DOID:9002263
Synonyms: CNA2; CORNEA PLANA 2, AUTOSOMAL RECESSIVE; KERA-RELATED DISORDER
Parent terms: is a cornea plana; is a Hereditary Eye Diseases
